# phosphorus-oxygen lyase activity

Organism: Mus musculus
Source: Gene Ontology annotations
Aspect: molecular function
Evidence codes: IEA electronic annotation; IMP mutant phenotype

Catalysis of the cleavage of a phosphorus-oxygen bond by other means than by hydrolysis or oxidation, or conversely adding a group to a double bond.

Genes annotated directly (1):
- Cd38 (CD38 antigen): enables, IMP PMID:12403647

Genes annotated directly: enables, IEA (20):
- Adcy1 (adenylate cyclase 1)
- Adcy2 (adenylate cyclase 2)
- Adcy3 (adenylate cyclase 3)
- Adcy4 (adenylate cyclase 4)
- Adcy5 (adenylate cyclase 5)
- Adcy6 (adenylate cyclase 6)
- Adcy7 (adenylate cyclase 7)
- Adcy8 (adenylate cyclase 8)
- Adcy9 (adenylate cyclase 9)
- Gucy1a1 (guanylate cyclase 1, soluble, alpha 1)
- Gucy1a2 (guanylate cyclase 1, soluble, alpha 2)
- Gucy1b1 (guanylate cyclase 1, soluble, beta 1)
- Gucy1b2 (guanylate cyclase 1, soluble, beta 2)
- Gucy2c (guanylate cyclase 2c)
- Gucy2d (guanylate cyclase 2d)
- Gucy2e (guanylate cyclase 2e)
- Gucy2f (guanylate cyclase 2f)
- Gucy2g (guanylate cyclase 2g)
- Npr1 (natriuretic peptide receptor 1)
- Npr2 (natriuretic peptide receptor 2)

Further genes annotated to more specific terms (10):
- Ear4 (eosinophil-associated, ribonuclease A family, member 4)
- Mocs1 (molybdenum cofactor synthesis 1)
- Tsen34 (tRNA splicing endonuclease subunit 34)
- Tsen2 (tRNA splicing endonuclease subunit 2)
- Rnaset2b (ribonuclease T2B)
- Adcy10 (adenylate cyclase 10)
- Rnaset2a (ribonuclease T2A)
- Rnase1 (ribonuclease, RNase A family, 1 (pancreatic))
- Tkfc (triokinase, FMN cyclase)
- Rnase2b (ribonuclease, RNase A family, 2B (liver, eosinophil-derived neurotoxin))

Identifier: GO:0016849
Parent terms: is a lyase activity
Child terms with annotated genes: tRNA-intron lyase activity (2); adenylate cyclase activity (12); guanylate cyclase activity (11); ribonuclease A activity (3); ribonuclease T2 activity (2); FAD-AMP lyase (cyclizing) activity (1); cytidylate cyclase activity (2); cyclic pyranopterin monophosphate synthase activity (1)
